MICAL1 (Homo sapiens): relations recorded in curated interaction databases

MICAL1 interacts with ABL1 (BioGRID) [PMID 11827972]; ARF1 (IntAct) [PMID 9819391]; ARHGAP26 (IntAct/BioGRID) [PMID 28514442, 33961781]; ARMS2 (BioGRID) [PMID 33961781]; ATG16L1 (BioGRID) [PMID 30196744]; ATPAF2 (BioGRID) [PMID 35831314]; BCL2L1 (IntAct) [PMID 17941720]; CACUL1 (BioGRID) [PMID 33961781]; CASS4 (IntAct/BioGRID) [PMID 28514442, 31413325, 33961781]; CCDC115 (BioGRID) [PMID 33961781]; CDC5L (IntAct) [PMID 31413325]; CDC73 (IntAct) [PMID 29774127]; CENPM (BioGRID) [PMID 33961781]; CERS2 (BioGRID) [PMID 33961781]; CRK (BioGRID) [PMID 11827972]; CSNK2B (BioGRID) [PMID 33961781]; CUL4B (BioGRID) [PMID 30945288]; DACT1 (BioGRID) [PMID 33961781]; EHD1 (BioGRID) [PMID 20106972]; FAM120AOS (BioGRID) [PMID 33961781]; FBXL17 (BioGRID) [PMID 33961781]; GADD45A (IntAct/BioGRID) [PMID 21900206]; GIMAP6 (BioGRID) [PMID 33961781]; GJB7 (IntAct/BioGRID) [PMID 28514442, 33961781]; GNAO1 (BioGRID) [PMID 33961781].
MICAL1 interacts with GP1BB (BioGRID) [PMID 33961781]; GPAM (BioGRID) [PMID 33961781]; GRB2 (BioGRID) [PMID 11827972]; GSK3B (IntAct/BioGRID) [PMID 21900206]; GUCY2F (BioGRID) [PMID 33961781]; H2AC4 (BioGRID) [PMID 33961781]; H2AC8 (BioGRID) [PMID 33961781]; H2BC21 (IntAct/BioGRID) [PMID 30021884]; HBG2 (BioGRID) [PMID 33961781]; IL1RL2 (IntAct/BioGRID) [PMID 28514442]; KIF23 (BioGRID) [PMID 31586073]; KLHL7 (IntAct/BioGRID) [PMID 30021884]; LRRK1 (IntAct) [PMID 20697350]; MATCAP2 (BioGRID) [PMID 33961781]; MIER3 (BioGRID) [PMID 33961781]; MOSPD3 (BioGRID) [PMID 33961781]; NCK2 (BioGRID) [PMID 33961781]; NCSTN (IntAct/BioGRID) [PMID 28514442, 33961781]; NDEL1 (IntAct) [PMID 31413325]; NEDD9 (BioGRID/HPRD) [PMID 11827972]; NPAS1 (BioGRID) [PMID 33961781]; NPHP4 (IntAct) [PMID 21565611]; NPM1 (IntAct/BioGRID) [PMID 30021884]; NTRK1 (BioGRID) [PMID 25921289]; PCGF3 (BioGRID) [PMID 33961781].
MICAL1 interacts with PIK3R3 (IntAct/BioGRID) [PMID 21900206]; PSORS1C2 (BioGRID) [PMID 33961781]; PSPN (BioGRID) [PMID 33961781]; PTK2 (HPRD) [PMID 10808124]; PXN (BIND) [PMID 15163412]; QRSL1 (IntAct) [PMID 21900206]; RAB10 (BioGRID) [PMID 21900206]; RAB1A (BioGRID) [PMID 12788069]; RAB1B (BIND/IntAct/HPRD) [PMID 15796781]; RAB37 (BioGRID) [PMID 33961781]; RAB8A (IntAct) [PMID 26824392, 29125462]; RARA (BioGRID) [PMID 30021884]; RINL (BioGRID) [PMID 33961781]; RPS6KA6 (IntAct/BioGRID) [PMID 21900206]; SERHL2 (IntAct/BioGRID) [PMID 28514442, 33961781]; SIRT3 (BioGRID) [PMID 33961781]; SLC25A41 (IntAct/BioGRID) [PMID 26186194, 28514442, 33961781]; SNCA (IntAct) [PMID 18614564]; SORBS3 (BioGRID) [PMID 33961781]; SPG11 (IntAct) [PMID 36096339]; SPG21 (BioGRID) [PMID 33961781]; SRC (BioGRID) [PMID 11827972]; STC2 (BioGRID) [PMID 33961781]; TAB1 (IntAct/BioGRID) [PMID 21900206]; TAF3 (BioGRID) [PMID 33961781].
MICAL1 interacts with TAS2R7 (IntAct/BioGRID) [PMID 26186194, 28514442, 33961781]; TBCA (BioGRID) [PMID 33961781]; TLR9 (BioGRID) [PMID 30277474]; TMEM88 (BioGRID) [PMID 33961781]; TRIM67 (BioGRID) [PMID 36215168]; USH1G (IntAct/BioGRID) [PMID 28514442, 33961781]; VIM (BioGRID/HPRD) [PMID 11827972, 30267961]; WRAP73 (IntAct) [PMID 26675238]; ZNF517 (IntAct/BioGRID) [PMID 28514442, 33961781]; ZNF641 (BioGRID) [PMID 33961781].
MICAL1 is in a complex with CRMP1 (CORUM) [PMID 18305261]; PLXNA1 (CORUM) [PMID 18305261].